sperm head
Homo sapiens, miEAA, miRPathDB GO Cellular component mature

microRNAs (4):
hsa-miR-554, hsa-miR-877-3p, hsa-miR-505-5p, hsa-miR-335-5p
